interstitial fibroblast, prostate
Homo sapiens, Human Reference Atlas ASCT+B tables

Located in: prostate stroma
Organ: prostate
References: doi:10.1002/path.5751

Gene markers (3):
- C7 (complement C7)
- DCN (decorin)
- MFAP4 (microfibril associated protein 4)
